Organism: Homo sapiens
Source: Gene Ontology annotations
Aspect: biological process
Evidence codes: IBA biological aspect of ancestor; IDA direct assay; IEA electronic annotation; IMP mutant phenotype; ISS sequence or structural similarity

Genes annotated directly (8):
- CER1 (cerberus 1, DAN family BMP antagonist): involved in, IBA; ISS PMID:10049596
- DAND5 (DAN domain BMP antagonist family member 5): involved in, IBA
- EDN1 (endothelin 1): involved in, IDA (has input NOS3) PMID:16820593
- EPCAM (epithelial cell adhesion molecule): involved in, IMP PMID:19136966
- P2RY1 (purinergic receptor P2Y1): involved in, ISS; IEA
- PARP1 (poly(ADP-ribose) polymerase 1): involved in, IEA
- PLA2G10 (phospholipase A2 group X): involved in, IDA (causally upstream of negative regulation of cholesterol efflux) PMID:20844270; IEA
- SMAD3 (SMAD family member 3): involved in, IEA

GO term: signal transduction involved in regulation of gene expression
Any process that modulates the frequency, rate or extent of gene expression as a consequence of a process in which a signal is released and/or conveyed from one location to another.
Identifier: GO:0023019
Parent terms: is a signal transduction; part of regulation of gene expression
